Organism: Mus musculus
Source: miEAA, NPInter precursor

microRNAs (4):
mmu-mir-212, mmu-mir-150, mmu-mir-222, mmu-mir-34a

microRNA set: 1500017E21Rik
